Gene set: GOBP_MEMBRANE_PROTEIN_INTRACELLULAR_DOMAIN_PROTEOLYSIS
Species: Homo sapiens
Database: MSigDB 2026.2.Hs, GO biological process
Description: membrane protein intracellular domain proteolysis
Exact source: GO:0031293

Members (13):
NCSTN, PSEN2, MMP7, SPPL2A, PSENEN, PSEN1, APH1A, ADAM9, RHBDD1, MBTPS2, MBTPS1, SPPL2B, TGFB1
